# neuromedin U receptor binding

Organism: Gallus gallus
Source: Gene Ontology annotations
Aspect: molecular function
Evidence codes: IEA electronic annotation

Binding to one or more specific sites on a neuromedin U receptor.

Genes annotated directly (1):
- NMU (neuromedin U): enables, IEA

Identifier: GO:0042922
Parent terms: is a neuropeptide receptor binding
Child terms with annotated genes: type 1 neuromedin U receptor binding (1)
